Set: GOBP_EPIDERMIS_MORPHOGENESIS
Species: Homo sapiens
Database: MSigDB 2026.2.Hs, GO biological process
Description: epidermis morphogenesis
Exact source: GO:0048730

Members (19):
- FOXE1 (forkhead box E1)
- KRT27 (keratin 27)
- WNT10A (Wnt family member 10A)
- ATP7A (ATPase copper transporting alpha)
- BCL2 (BCL2 apoptosis regulator)
- TGM3 (transglutaminase 3)
- DLX3 (distal-less homeobox 3)
- GLI2 (GLI family zinc finger 2)
- FGFR2 (fibroblast growth factor receptor 2)
- KRT71 (keratin 71)
- KRT25 (keratin 25)
- TGFB2 (transforming growth factor beta 2)
- KRT28 (keratin 28)
- KRT17 (keratin 17)
- KLK14 (kallikrein related peptidase 14)
- PLA2G10 (phospholipase A2 group X)
- FLG2 (filaggrin 2)
- RHBDF2 (rhomboid 5 homolog 2)
- DSC1 (desmocollin 1)
